Organism: Caenorhabditis elegans
Source: Gene Ontology annotations
Aspect: biological process
Evidence codes: IMP mutant phenotype

Genes annotated directly (8):
- dop-2 (Dopamine receptor 2): involved in, IMP PMID:23166505
- dop-3 (Dopamine receptor 3): involved in, IMP PMID:23166505
- kin-10 (Casein kinase II subunit beta): involved in, IMP PMID:16481400
- kin-3 (Casein kinase II subunit alpha): involved in, IMP PMID:16481400
- lov-1: involved in, IMP PMID:10517638; IMP PMID:11553327; IMP PMID:12411744; IMP PMID:15563610
- pkd-2 (Polycystin-2): involved in, IMP PMID:11553327; IMP PMID:12411744; IMP PMID:15817158; IMP PMID:15862350
- rcan-1 (Calcipressin-like protein): involved in, IMP PMID:16481400
- tax-6 (Serine/threonine-protein phosphatase 2B catalytic subunit): involved in, IMP PMID:16481400

GO term: vulval location
Location, by the male, of his partner's vulva when backing along the ventral side of the hermaphrodite during mating. The male stops at the vulva, coordinates his movements to the hermaphrodite's, and positions his tail precisely over the vulva so that he may insert his spicules and ejaculate.
Identifier: GO:0034608
Parent terms: is a male mating behavior
